Organism: Homo sapiens
Source: miEAA, NPInter mature

microRNAs (1):
hsa-miR-16-1-3p

microRNA set: LIG4
